polysaccharide transmembrane transporter activity
Escherichia coli K-12, Gene Ontology annotations

Enables the transfer of polysaccharides from one side of a membrane to the other. A polysaccharide is a polymer of many (typically more than 10) monosaccharide residues linked glycosidically.

Identifier: GO:0015159
Parent terms: is a carbohydrate transmembrane transporter activity; is a macromolecule transmembrane transporter activity
Child terms with annotated genes: dextrin transmembrane transporter activity (1)
Aspect: molecular function
Evidence codes: EXP inferred from experiment; IBA biological aspect of ancestor; IDA direct assay; IEA electronic annotation; IMP mutant phenotype

Genes annotated directly (3):
- gfcE (putative exopolysaccharide export lipoprotein GfcE): enables, IEA; IBA
- wza (outer membrane polysaccharide export protein Wza): enables, EXP PMID:16030241; IEA; IBA
- pgaA (partially deacetylated poly-beta-1,6-N-acetyl-D-glucosamine export outer membrane porin): enables, IDA PMID:18359807; IMP PMID:18359807

Further genes annotated to more specific terms (1):
- lamB (maltose outer membrane channel/phage lambda receptor protein)
